Disease: retinal macular dystrophy
Species: Mus musculus
Database: Rat Genome Database disease ontology annotations
Description: A macular degeneration characterized by non-progression or slow progression and drusen-like deposits in varying degrees.
Identifier: DOID:0070438
Synonyms: MCDR
Parent terms: is a autosomal dominant disease; is a macular degeneration
Child terms with annotated genes: North Carolina macular dystrophy (1); retinal macular dystrophy 4 (1); retinal macular dystrophy 2 (1)
Evidence codes: IAGP association of genotype and phenotype

Genes annotated directly (1):
- Chst5 (carbohydrate sulfotransferase 5): IAGP from MouseDO

Further genes annotated to more specific terms (3):
Clec3b Prdm13 Prom1
